microRNA set: positive regulation of protein phosphorylation (GO:0001934)
Species: Mus musculus
Database: miEAA, GO Annotations mature

microRNAs (1):
- mmu-miR-21a-5p
